# Amobarbital

Organism: Homo sapiens
Source: Harmonizome dataset DrugBank Drug Targets
Set type: drug
Association: protein-drug associations by manual literature curation
Measurement: association by literature curation

Genes (11):
- GRIA2 (glutamate ionotropic receptor AMPA type subunit 2)
- GABRA3 (gamma-aminobutyric acid type A receptor subunit alpha3)
- GABRA1 (gamma-aminobutyric acid type A receptor subunit alpha1)
- GABRA5 (gamma-aminobutyric acid type A receptor subunit alpha5)
- GABRA4 (gamma-aminobutyric acid type A receptor subunit alpha4)
- GRIK2 (glutamate ionotropic receptor kainate type subunit 2)
- GABRA6 (gamma-aminobutyric acid type A receptor subunit alpha6)
- CHRNA4 (cholinergic receptor nicotinic alpha 4 subunit)
- GABRA2 (gamma-aminobutyric acid type A receptor subunit alpha2)
- CHRNA7 (cholinergic receptor nicotinic alpha 7 subunit)
- CYP2A6 (cytochrome P450 family 2 subfamily A member 6)

Link: http://www.drugbank.ca/drugs/DB01351
